cerebral cavernous malformation 3
Rattus norvegicus, Alliance of Genome Resources disease annotations

A cerebral cavernous malformation that has material basis in mutation in the PDCD10 gene on chromosome 3q26.1.

Identifier: DOID:0060671
Synonyms: CCM3; cerebral cavernous malformations 3; PDCD10-related disorder
Parent terms: is a autosomal dominant disease; is a intellectual disability; is a Familial Cerebral Cavernous Malformation; is a Micrognathism
Evidence codes: IEA electronic annotation

Associated genes (1):
- Pdcd10 (programmed cell death 10): implicated via orthology, IEA based on PDCD10 (Hsa); IEA based on PDCD10 (Hsa), Pdcd10 (Mmu)
